GO term: intrinsic apoptotic signaling pathway by p53 class mediator
Species: Bos taurus
Database: Gene Ontology annotations
Description: The series of molecular signals in which an intracellular signal is conveyed to trigger the apoptotic death of a cell. The pathway is induced by the cell cycle regulator phosphoprotein p53, or an equivalent protein, and ends when the execution phase of apoptosis is triggered.
Identifier: GO:0072332
Synonyms: intrinsic apoptotic signaling pathway by signal transduction by p53 class mediator
Parent terms: is a signal transduction by p53 class mediator; is a intrinsic apoptotic signaling pathway
Child terms with annotated genes: intrinsic apoptotic signaling pathway in response to DNA damage by p53 class mediator (14)
Aspect: biological process
Evidence codes: IBA biological aspect of ancestor; IEA electronic annotation; ISS sequence or structural similarity

Genes annotated directly (4):
- CASP6 (caspase 6): involved in, ISS
- FHIT (fragile histidine triad diadenosine triphosphatase): involved in, ISS; IBA
- HINT1 (histidine triad nucleotide binding protein 1): involved in, ISS
- JMY (junction mediating and regulatory protein, p53 cofactor): involved in, IBA

Genes annotated directly: involved in, IEA (9):
DDX5, PDK2, PMAIP1, POU4F1, PPP1R13B, PYCARD, RRP8, STK11, TP53BP2

Further genes annotated to more specific terms (13):
- DYRK2 (dual specificity tyrosine phosphorylation regulated kinase 2)
- EP300 (E1A binding protein p300)
- SIRT1 (sirtuin 1)
- CDIP1 (cell death inducing p53 target 1)
- PML (PML nuclear body scaffold)
- PHLDA3 (pleckstrin homology like domain family A member 3)
- TP63 (tumor protein p63)
- TP53 (tumor protein p53)
- BAG6 (BAG cochaperone 6)
- SNW1 (SNW domain containing 1)
- DDIT4 (DNA damage inducible transcript 4)
- HIPK1 (homeodomain interacting protein kinase 1)
- HIPK2 (homeodomain interacting protein kinase 2)
